Organism: Homo sapiens
Source: Enrichr library DisGeNET
Set type: genes associated with a disease
Resource: https://www.disgenet.org

Genes (9):
- BRPF1 (bromodomain and PHD finger containing 1)
- TFPI (tissue factor pathway inhibitor)
- OPHN1 (oligophrenin 1)
- IGF2 (insulin like growth factor 2)
- KCNQ1OT1 (KCNQ1 opposite strand/antisense transcript 1)
- CDKN1C (cyclin dependent kinase inhibitor 1C)
- NFE2L2 (NFE2 like bZIP transcription factor 2)
- H19 (H19 imprinted maternally expressed transcript)
- SMS (spermine synthase)

Gene list: MENTAL RETARDATION, X-LINKED, SNYDER-ROBINSON TYPE
